Organism: Mus musculus
Source: miEAA, miRWalk GO mature

microRNAs (36):
- mmu-miR-24-3p
- mmu-miR-19b-3p
- mmu-miR-206-3p
- mmu-miR-124-3p
- mmu-miR-223-3p
- mmu-miR-210-3p
- mmu-miR-381-3p
- mmu-miR-34c-5p
- mmu-miR-106b-5p
- mmu-miR-15a-5p
- mmu-miR-20a-5p
- mmu-miR-495-3p
- mmu-miR-30a-5p
- mmu-miR-758-3p
- mmu-miR-297a-5p
- mmu-miR-30d-5p
- mmu-miR-29c-3p
- mmu-miR-16-5p
- mmu-miR-181a-5p
- mmu-miR-26a-5p
- mmu-miR-34a-5p
- mmu-miR-497a-5p
- mmu-let-7d-5p
- mmu-miR-136-5p
- mmu-miR-34b-5p
- mmu-miR-21a-5p
- mmu-miR-30e-5p
- mmu-miR-449a-5p
- mmu-miR-195a-5p
- mmu-miR-133a-3p
- mmu-miR-181a-1-3p
- mmu-miR-149-5p
- mmu-miR-17-5p
- mmu-miR-503-5p
- mmu-miR-340-5p
- mmu-miR-301b-3p

microRNA set: GO0001657 ureteric bud development
